Organism: Homo sapiens
Source: Harmonizome dataset GlyGen Glycosylated Proteins
Set type: glycan
Association: protein-ligand (chemical) associations curated from protein association studies
Measurement: association by literature curation

Genes (47):
- MMP1 (matrix metallopeptidase 1)
- CD2 (CD2 molecule)
- NAGA (alpha-N-acetylgalactosaminidase)
- CD5 (CD5 molecule)
- IGHG2 (immunoglobulin heavy constant gamma 2 (G2m marker))
- LTA (lymphotoxin alpha)
- CD40LG (CD40 ligand)
- PTPRC (protein tyrosine phosphatase receptor type C)
- SELL (selectin L)
- EPO (erythropoietin)
- F10 (coagulation factor X)
- CGB3 (chorionic gonadotropin subunit beta 3)
- SPP1 (secreted phosphoprotein 1)
- TFPI (tissue factor pathway inhibitor)
- ACE2 (angiotensin converting enzyme 2)
- CELA3B (chymotrypsin like elastase 3B)
- ITGA5 (integrin subunit alpha 5)
- CEL (carboxyl ester lipase)
- IFNG (interferon gamma)
- IGHG1 (immunoglobulin heavy constant gamma 1 (G1m marker))
- EGFR (epidermal growth factor receptor)
- IGHG4 (immunoglobulin heavy constant gamma 4 (G4m marker))
- JCHAIN (joining chain of multimeric IgA and IgM)
- SERPINA1 (serpin family A member 1)
- CGA (glycoprotein hormones, alpha polypeptide)
- AFP (alpha fetoprotein)
- LCAT (lecithin-cholesterol acyltransferase)
- CD4 (CD4 molecule)
- ALPI (alkaline phosphatase, intestinal)
- CDH5 (cadherin 5)
- REN (renin)
- IGHG3 (immunoglobulin heavy constant gamma 3 (G3m marker))
- IGHM (immunoglobulin heavy constant mu)
- PLAT (plasminogen activator, tissue type)
- IGHA1 (immunoglobulin heavy constant alpha 1)
- VWF (von Willebrand factor)
- LTF (lactotransferrin)
- CD59 (CD59 molecule (CD59 blood group))
- F3 (coagulation factor III, tissue factor)
- FN1 (fibronectin 1)
- PSAP (prosaposin)
- BACE1 (beta-secretase 1)
- PLG (plasminogen)
- F8 (coagulation factor VIII)
- ITGB1 (integrin subunit beta 1)
- TFRC (transferrin receptor)
- KLK3 (kallikrein related peptidase 3)

Gene set: G78059CC
Link: https://glygen.org/glycan/G78059CC
